Set: PMC3348545-NIHMS263168-supplement-3.pdf-139-PDGFRA PDGFRA
Species: Homo sapiens
Database: Enrichr library Rummagene kinases
Study: PMC3348545
Set type: gene sets mined from supplementary tables of open-access papers
Resource: https://rummagene.com/

Genes (48):
AASDH ADGRL3 ARL9 CENPC CEP135 CLOCK CRACD CSN1S1 EPHA5 EXOC1 GNRHR HOPX IGFBP7 KDR KIT NMU NOA1 PAICS PDCL2 POLR2B PPAT REST SPINK2 SRD5A3 SRP72
STAP1 SULT1B1 SULT1E1 SYT16 TECRL TMEM165 TMPRSS11A TMPRSS11B TMPRSS11D TMPRSS11E TMPRSS11F UBA6 UGT2A1 UGT2A2 UGT2A3 UGT2B10 UGT2B11 UGT2B15 UGT2B17 UGT2B28 UGT2B4 UGT2B7 YTHDC1
